Organism: Macaca mulatta
Source: Gene Ontology annotations
Aspect: molecular function
Evidence codes: IBA biological aspect of ancestor; IEA electronic annotation

Genes annotated directly (2):
- CYP27C1 (cytochrome P450 family 27 subfamily C member 1): enables, IBA
- CYP2W1 (cytochrome P450 family 2 subfamily W member 1): enables, IEA

GO term: all-trans-retinol binding
Binding to all-trans-retinol.
Identifier: GO:1904768
Parent terms: is a retinol binding
